Organism: Bos taurus
Source: Gene Ontology annotations
Aspect: molecular function
Evidence codes: IBA biological aspect of ancestor; IEA electronic annotation; ISS sequence or structural similarity

Genes annotated directly (3):
- CAVIN3 (caveolae associated protein 3): enables, IBA; IEA
- COPB2 (COPI coat complex subunit beta 2): enables, ISS
- RACK1: enables, ISS; IBA

Genes annotated directly: enables, IEA (17):
- ABL1
- ADCY4 (adenylate cyclase 4)
- CCDC88A (coiled-coil domain containing 88A)
- DACT1 (dishevelled binding antagonist of beta catenin 1)
- DACT3 (dishevelled binding antagonist of beta catenin 3)
- DSP (desmoplakin)
- HDAC5 (histone deacetylase 5)
- HDAC7 (histone deacetylase 7)
- HDAC9 (histone deacetylase 9)
- HSPB1 (heat shock protein family B (small) member 1)
- MARCKS
- PLEK (pleckstrin)
- PRKCB
- PRKD2
- TIRAP (TIR domain containing adaptor protein)
- TOP2A (DNA topoisomerase II alpha)
- TWF2 (twinfilin actin binding protein 2)

Genes annotated directly: enables, IBA (4):
- CAVIN2 (caveolae associated protein 2)
- NELL2 (neural EGFL like 2)
- PICK1 (protein interacting with PRKCA 1)
- YWHAG (tyrosine 3-monooxygenase/tryptophan 5-monooxygenase activation protein gamma)

GO term: protein kinase C binding
Binding to protein kinase C.
Identifier: GO:0005080
Synonyms: PKC alpha binding; PKC binding; PKC delta binding; PKC eta binding
Parent terms: is a protein kinase binding
